Organism: Homo sapiens
Source: Enrichr library DisGeNET
Set type: genes associated with a disease
Resource: https://www.disgenet.org

Genes (883):
NFE2L2 TNKS2 UBE2S IFNB1 MIR146A GLI1 MIR1246 MGMT MIR137 MEG3 POU5F1 GSTM1 ID1 BID CEBPA PCDH10 CLSPN GSTT1 PLAU KLK8 CASP8 MMP9 CALM1 NAT2 MZF1
RAD52 KHDRBS1 SMAD1 NACC1 CRYZ EGF EIF3F MSX1 RELA IL17F MICA MIR195 PPP1R13L MIR143 CYP1A1 CALCR PIWIL4 MICB BMP7 MIR29A LAPTM4B YIPF5 NHERF1 MAGT1 CTSL
NNT-AS1 SLC6A8 NDUFS6 LGALS7B CANX TCL1A ATP12A BECN1 CYP2D6 HS3ST2 MIR182 ZNF268 CST6 PSG2 NSMCE2 SLC9A1 SPA17 MIR135B MIR494 KMT2B SOAT1 SFRP2 MIR142 WNK1 MUC1
XRCC1 SPP1 SLN ST6GAL1 MIR337 SCAF11 HIGD1AP1 ROBO3 MIR150 IL27 HSPB1 HILPDA DNMT3L LMLN FGF13 LZTR1 MVP XPNPEP2 MST1 TRIM29 PRDM5 HGF HLA-DPB2 MIR31 CASP3
MSI1 RXFP3 MIR378A TLR2 HLA-B PTTG1 RUBCNL TRIM3 ANXA5 CNKSR1 COPS6 FRAT1 CDH1 MT-CO2 IGF1R BSG HSP90AA1 FANCC TMPOP2 MTOR LPAR2 ATN1 ETV4 FASLG MIR22
AGK SULT1A1 CYP2E1 TERT GINS1 ALPI TFAP2A LINC01193 SOCS3 CD44 MIR19A CFTR TGFBR1 EIF4E NOL7 CXCR4 AMHR2 GORASP1 RAB5A CDK4 GALNT7 MYDGF MMP2 BRF2 NR1H2
AKR1B1 GADD45A PAX8-AS1 PSG5 ZNF582 TUSC8 STOML2 CD47 CPVL ST7L ACE IL24 SBF1 CKB DAP CREB3 STK39 AMH IER3 RBL1 MMUT ABCF2 PPM1D MDK OCTN3
POU2F3 IL6 BIRC2 SPAG5 PTPA BHLHE22 CLU FOXO1 CASP7 NEUROD1 HPGDS STK11 CA12 STAT5B MAPK1 TRIP10 MIR183 FABP5 CCR5 FOSL1 BCL10 USO1 CASP9 PMEL TNF
SYCP3 SUZ12 FKBP14 TCHP MSMB CCL20 CDKN3 RAB40B KRT14 MIR205 MIR27B NHERF2 CD46 NFKB1 B4GALT3 PPARA MRC1 SPZ1 JUN NFKBIA SDC1 UCA1 COMMD3-BMI1 TLR4 TFPI
CTAG1A CXCL8 FLNB SFRP1 BDNF RSU1P2 HLA-DQA1 RPS12 TMPRSS13 LHFPL4 VTCN1 MIR342 NOTCH3 APEX1 IL12A MIR124-2 PTGER4 PSMB8 RBP4 SNHG12 SOX9 SLC46A2 TMC6 HLA-DRB1 TFDP2
SMAD2 MIR346 TMC8 MIR187 MIR944 MIR29B2 SLC12A6 CD82 CHL1 IMP3 TNFRSF10B KRT20 EZH2 PVT1 MIR126 CMPK2 TACSTD2 NME1 UBE3A HSPB3 FOLH1B ZIC2 SEM1 LTO1 IRF1
NPTX1 MIR605 UHRF1 MIR374C TNFSF9 MIR106B CDKN1B REV3L SLCO6A1 TP53 GAS5 UBB LGALS3 KRAS PTPN11 ITK CCL2 KRT17 MAP2K7 TCOF1 RIPK3 SMN1 FHL2 HSD17B13 NSD2
CEBPD IRF3 LAMB3 IFNG DHCR24 FZD4 CD28 MT-ND4 ALPP SIRT7 CFDP1 MYOD1 KLF4 ERN1 UBE2B LGALS1 IL10 RUVBL1 SH3PXD2A C1QBP NOTCH1 LTA TLR9 FANCA SNORD14C
SLC11A1 HLA-C HLA-G MIR335 BRCA1 BANF1 SIRT2 MAPK8IP2 TYMP KMT2D CCDC54 PRKDC TNFSF10 NQO1 SGK2 PKM MIR17HG OGG1 LMX1A STS HAVCR2 CARD8 EPO SEMA4A LPAR3
FGFR2 MMP14 FGF2 AGO2 BRF1 PAX1 FGFR3 HK2 MIR1297 PINX1 PTGS1 TRIM59 LGALS7 DNLZ ST3GAL3 HLA-DQB2 SRY MBL2 MIR27A EZR TIMELESS FSHR FN1 SEMA6A MYC
E2F1 EPHB2 STMN1 CALM2 CD1D ABCB1 CFLAR CCR2 SOX1 CDKN2A MFAP1 SNORD35B CHFR BCL2 EEF1B2P2 XIAP FANCL MIR505 IL15 TIMP2 LILRB1 DKK1 TNFAIP2 MIR149 FOXM1
F3 NDRG2 HSP90B1 ITGA5 NOP53 DEK BARD1 DDIT3 IL18 SCGB2A2 IL4R MIR130A SERPINE1 ANXA2 ROS1 DICER1 KPNB1 METTL9 SFRP5 PTEN ST3GAL4 TWIST2 AKT1 TAFA4 ATIC
CEACAM7 ZNF350 CCNA1 EGFR NBPF1 MEN1 FOLH1 MMP1 S100A8 HDAC6 CDC20 SLC22A3 KIN TENT4A IL17A ZNF671 TGFB1 HBEGF WNT7A CEACAM5 ATF1 PIK3CA IL2 MIR21 MIR497
GLB1 MIR372 CD34 HOTAIR MAP2K4 CRISP2 PTN VTRNA2-1 HMGA1 DNMT3B HLA-DOA PLAT MAPK3 LYPD4 TBL1XR1 RAD51 GEMIN2 AKIP1 PRKCD MIR506 VIM PLXNB1 SNORD14E RENBP HSPB2
WIF1 CTAG1B PML PSMD2 CASP14 HLTF CALR PTCH1 HRAS OGDHL IGFBP3 VCP SEC14L2 PRSS55 URGCP LIAT1 HLA-DQB1 HLA-DPB1 S100A9 ATXN1 MIR155 WNT11 TAP2 CCAT1 CLPTM1L
ERBB2 NDC80 MDM2 ZBTB7A SERPINF1 PDAP1 ICAM3 TAFAZZIN AMOTL1 HIC1 ATF3 TIMM8A DNMT1 CCEPR HOXC10 DAB2 TSC1 BCL2A1 THBS2 RIPK4 CRH F2RL1 SLC12A9 MIR10A COL11A2
ABCG2 RBBP4 CAT KRT19 ERCC1 NES LGR5 POU2F2 SGSM3 SHARPIN MIR34B TRBV20OR9-2 CTSS RASSF2 SOX2 PPBP MCM10 SPHK1 NXF1 CDC42 FUNDC1 SALL3 ACTA1 IER5 CIB1
STIL KLF1 SOCS1 MIR210 SIPA1 CEACAM3 API5 BMI1 SETD2 AKR1C3 PGR PABPC4 CADM1 LETMD1 GNAO1 HIGD1A MIR203A CISH ZEB2 TP53BP1 NT5E CDC45 IGF2 RIGI IL16
CD80 SPAG9 SSRP1 CCR6 MIR17 ANGPT1 PARP1 IL23A PDXP CDK2 OR2AG1 SYCP2 MTR TP73 MIR375 TIPARP SMAD4 GSTK1 EIF4G2 LOC105369230 MTHFR SMN2 ENOX2 IL17D MAPK8
PLAA SOX17 CIP2A ICAM1 PDLIM4 MIR145 SYTL2 GIPC1 MIR200A RARB MCM4 EVL IAPP AGT ATR XRCC6 COMT SUGP1 PLG CCND1 AURKC CDKN1A MIR196A1 UBE2K SH2B1
STIM1 KTWS CALM3 LCN2 DKK3 MIR26A1 MIR20B BLCAP IL1RN RAC1 TAPBP EFEMP1 HLA-A KEAP1 UBE2C MIR23B IBSP DHRS11 MIR19B1 MMP3 ST20 PIK3CD MMP7 STAT5A CTLA4
SLC12A5 SPARC PAK3 TSC22D1 TPM3 TFPI2 PRRT2 MMRN1 MALAT1 AKR1B10 DIABLO MCL1 CDH13 TAP1 IL1B ENG SRXN1 MIR106A MIR20A AKAP4 EGR1 PRKAA1 ALDH1A1 JAK2 SDHA
RECQL4 THBD MIR211 LAMP3 RARA LINC01194 SYT1 CUL5 MIR590 GEMIN4 DNMT3A LNPEP IGF1 FAS FLG AKTIP PSMD4 SPINT2 SLC1A5 TET2 THBS1 PIAS3 ADCY9 CYLD IL12B
SCN1A RALA IL4 SOX4 DLL4 EBI3 BAG1 STAT6 MIR124-1 BRAF APRT SLC25A26 FANCF CMPK1 PPP2R1B PIN1 UTF1 PRDX3 SIAH1 CHI3L1 PPARG IL13 NPC1 BBC3 MIR196B
EFNA2 OCLN KLF6 MIR29B1 BIRC5 IFNA17 RASSF1 VHLL CDK16 LGMN SERPINB4 GAPDH CAV1 STOM ESR1 CTNNB1 ALB GSN CYP19A1 VCAN RBM45 MAL GABPA ERBB4 MET
TFRC HCN1 ERCC4 GGH CASP1 CYP1B1 IL1A CCNB1 PIK3CB USP22 NANOG MDC1 JAK3 AURKA MTRR VEGFC ACACB RRM2B STAT3 FHIT AQP1 EPHX1 REG3A TNFRSF10C ARID1A
HDGF NUCLEOLIN PCNA FOLR1 MIR424 VDAC1 VEGFA MIR34A ADM SLIT2 MAML1 CD83 CA11 SLC12A4 MIR214 PIK3CG PEG3 CRNDE MIR501 DCK KL ELOF1 SIRT1 ELF1 CDH17
ILF2 FRZB MTDH MSN CCN2 PLAAT4 TNFSF14 HSPA4 NPAT SP1 PTGS2 MIR125A GSTM3 PGRMC1 SIX1 CHEK1 POU4F1 HSD17B7 BAK1 LOX TSG101 B3GNT3 TACC3 WWOX BRI3BP
SRSF2 DDT RNF26 WNT2B DOC2B ITPKC MCM7 TIMP3 FOXP3 GDF15 TNFAIP8 HIF1A TRIM28 NPM1 UBR4 CD53 ATM ZMAT3 MIR2861 ZFP36 NOL4 BDP1 KLF5 FOXO4 MIR107
STC1 CYBA BIRC3 MIR100 CSF1 TNFRSF10D HOXD9 ITGAV SNORD14D RTRAF RRM2 PAX8 MAFIP GJB1 TERC HGFAC PDLIM7 RP9 BAX MCM2 AR CSRP1 DAPK1 RIMS2 GLI3
MYBL2 PSMB9 PEBP1 ARHGAP24 AJUBA ZFHX3 PYCARD VPS53

Set: Malignant tumor of cervix
